Sustentacular cells, Brain
Homo sapiens, singleCellBase

Papers: Single-cell analysis of olfactory neurogenesis and differentiation in adult Humans
Tissue: Brain

Markers, PMID 32066986 (1):
SOX2
